# epithelium migration

Organism: Homo sapiens
Source: Gene Ontology annotations
Aspect: biological process
Evidence codes: IEA electronic annotation; ISS sequence or structural similarity

The process in which the population of cells that make up an epithelium undergo directed movement.

Genes annotated directly (1):
- GRHL2 (grainyhead like transcription factor 2): involved in, ISS; IEA

Further genes annotated to more specific terms (22):
ROCK1, ANLN, TESK1, KIT, PKN3, PKN1, TMIGD1, LRG1, KRT16, FERMT1, APELA, KANK2, NANOS1, OCLN, ARSB, KRT2, SMAD4, PKN2, ZEB2, KANK1, DAAM2, FAT2

Identifier: GO:0090132
Parent terms: is a tissue migration
Child terms with annotated genes: epithelial cell migration (21); mesendoderm migration (1)
